Organism: Homo sapiens
Source: Gene Ontology annotations
Aspect: cellular component
Evidence codes: IBA biological aspect of ancestor

Genes annotated directly (1):
- CTU1 (cytosolic thiouridylase subunit 1): part of, IBA

GO term: cytosolic tRNA wobble base thiouridylase complex
A complex of two proteins involved in the thiolation of uridine 34 (U34) of tRNAs decoding two-family box triplets.
Identifier: GO:0002144
Parent terms: is a intracellular protein-containing complex; is a sulfurtransferase complex
